Transcription factor: ZNF546 (zinc finger protein 546)
Species: Homo sapiens
Database: ChEA3 tissue library, breast
Content: genes co-expressed with the factor in samples of this tissue

Co-expressed genes (300):
CACNA1A, ALG14, NANOG, LINC02210, SLC35E3, ZNF383, CA5A, ZNF891, TVP23C, ZNF268, C2orf81, OPA3, PCDHB1, ZNF506, PPIL6, TRIM72, ZNF483, ABHD1, ZNF70, MIR9-1HG, ATP6AP1L, DDX25, PGBD4, CNR2, ZNF333,
LRRC36, MS4A10, ZNF850, YIPF4, ZNF286B, SUZ12P1, MORN3, MTO1, GABPB2, PSPN, DAPK2, GPALPP1, CHST12, SAG, RP11-111M22.2, MAPKAPK5, OLA1P2, CSF2RA, TMEM192, RPS6KA5, RP11-307A17.2, METTL2B, FBXW10, ZNF66, SCLY,
TCEANC2, ZNF445, CD3G, DNAL1, SLFN12L, HYKK, ATXN3, ZNF154, AFMID, TMEM212, CYP3A5, ZFP14, CSPG4P12, C4orf36, SCAND2P, SLC36A2, ZNF793, ZNF396, TOGARAM2, LRRC57, ZNF713, ZBTB25, GTF2IRD2, ZNF829, HINFP,
SLC4A5, SLC3A1, NIM1K, GALR1, AGO3, MEIOC, ARL10, GSG1, PPP5D1P, INTS6, CLN5, ZNF283, ASB3, KLHL33, ABRAXAS1, RP11-153M7.3, TRIM41, FBXO48, TRMT9B, DRAXIN, SLC16A10, SLC25A16, KPNA5, CELF5, ZNF665,
MCF2L2, ODF2L, DACT3, RAD51D, FEM1A, TMEM236, SFI1, IDO2, SEC14L6, ZNF766, NIFKP4, ZNF549, EFCAB11, LLNLF-187D8.1, ACBD7, FOXP2, WDPCP, CRYBB2P1, LRRC2, CNKSR3, RNF125, FTO, H2BC26, PLCXD1, AC008686.1,
MYO3B, NIBAN3, ZNF430, CCDC30, GCM1, C2CD3, RP11-455G16.1, CYB5R5, CDKL1, ZNF397, PCBD2, ABHD18, NPFFR1, CRPPA, HEMK1, WTIP, EYS, KLRD1, ZNF844, ATCAY, ZNF519, SULT1B1, KHDC1, THAP6, HIF3A,
CCDC125, TSLIG3C, CACNB4, ZNF100, WDR31, KCTD19, SERAC1, HNRNPA1P54, HELB, NMNAT1, RP11-169L17.3, HLA-DQA1, CHST6, TYW5, SLC7A14, MORC4, ZNF674, CLNK, TFAP4, GPR82, ACOT11, NKAP, TCF23, MAP3K15, SLC26A8,
DCLRE1C, SCN3B, FRK, ZNF556, ARL17B, TMEM67, LYRM7, ATP9B, SYCP3, C5AR2, CYSLTR1, ZNF562, PIAS2, GEMIN6, FAM221A, RP11-74M13.4, ST3GAL2, ASTN2, MIPOL1, SAR1B, AC156455.2, RP5-1000K24.2, CDKL5, IBA57, TMEM68,
ZKSCAN3, RAB2B, KCNJ14, C2orf92, MPLKIP, RP11-551L14.4, ZNF568, ATP6V0A2, NOPCHAP1, ZNF611, ALG11, RASEF, RPS2P45, XPNPEP3, ZNF667, C4BPB, LRIG2, RPAP2, SCAI, PCDHA4, CCDC158, ORC4, TMEM116, KIR3DX1, ZNF385C,
RP11-617J18.1, DZANK1, ZNF677, ZNF765, LYRM4, AP4S1, MTRFR, RP11-1016B18.1, COL28A1, XKR9, GPLD1, ZNF714, AGBL1, CCR4, ZNF578, ASPA, SLC51A, FAM227A, XRCC2, DRC8, ORAI2, OLA1P3, PCNX2, FBXL2, RP11-124D2.7,
GSTO2, MAS1, HTN1, SVOP, PARP15, TBC1D32, AP1M1, KCNMB1, ZNF566, NEDD4, TMEM182, CCL16, ABC7-42418200C9.1, INTU, ZNF605, GRAMD4P3, TCAF2, AL136097.1, ZNF774, ZNF347, ZNF37BP, YWHAQP5, CROCCP3, TLCD2, IL5RA,
TSSC2, PGPEP1, VPS53, FAM241A, INO80C, RILPL1, HAP1, EXOSC6, ORC6, PKD1L2, BLOC1S6, ZNF670-ZNF695, RP11-444E17.6, ZSCAN30, ZNF554, RIPPLY3, DCDC1, TAF8, PIGP, FSIP2, SLC38A6, TMEM266, OPRD1, RPLP0P2, KIF6
